GO term: transcription regulator activator activity
Species: Bos taurus
Database: Gene Ontology annotations
Description: A molecular function regulator that increases the activity of a transcription regulator via direct binding and/or post-translational modification.
Identifier: GO:0140537
Parent terms: is a molecular function activator activity
Aspect: molecular function
Evidence codes: IEA electronic annotation; ISS sequence or structural similarity

Genes annotated directly (1):
- JMJD6 (jumonji domain containing 6, arginine demethylase and lysine hydroxylase): enables, ISS

Genes annotated directly: enables, IEA (7):
BICRA ELK1 HIF1A MBTPS2 NOTCH1 NSD3 SAV1
